GO term: positive regulation of mitotic spindle elongation
Species: Candida dubliniensis CD36
Database: Gene Ontology annotations
Description: Any process that activates or increases the frequency, rate or extent of mitotic spindle elongation.
Identifier: GO:1902846
Synonyms: positive regulation of spindle elongation during mitosis; up regulation of mitotic spindle elongation; up regulation of spindle elongation during mitosis; up-regulation of mitotic spindle elongation; up-regulation of spindle elongation during mitosis; upregulation of mitotic spindle elongation
Parent terms: is a regulation of mitotic spindle elongation; is a positive regulation of mitotic sister chromatid segregation
Regulates: positively regulates mitotic spindle elongation
Aspect: biological process
Evidence codes: IEA electronic annotation

Genes annotated directly (2):
- CDC14 (phosphoprotein phosphatase): acts upstream of or within, IEA
- DBF2 (serine/threonine-protein kinase): acts upstream of or within, IEA
